Organism: Drosophila melanogaster
Source: Alliance of Genome Resources curated wild-type expression

Genes expressed here (1):
- fru (fruitless): (adult stage, in situ reporter) PMID:24440391; (adult stage, in situ reporter) PMID:38295797; 2 more

Structure: descending neuron of the posterior brain DNp36 (male)
Adult male fruitless neuron that develops from the first intermediate neural progenitor to form from neuroblast DM6 during the larval stage (Ren et al., 2016). There is one of these cells per hemisphere (Cachero et al., 2010; Ren et al., 2016) and it is part of the pMP-f cluster (Ren et al., 2016).
Identifier: FBbt:00110613
Synonyms: adult fruitless pIP-h (male) neuron; male pIP-h neuron; male pIP9 neuron
Parent terms: is a descending neuron of the posterior brain DNp36; is a adult fruitless pMP-f (male) neuron
